Gene set: FULVESTRANT
Species: Homo sapiens
Database: Enrichr library DGIdb Drug Targets 2024
Set type: protein targets of a drug or compound
Resource: https://dgidb.org/

Genes (17):
FGFR2, ESR1, ALK, ESR2, RB1, ERBB2, PIK3CA, CYP1A2, PGR, ESRRA, CDK6, EPHX2, TP53, TFPI, PTEN, EML4, CCNE1
